Transcription factor: ZNF562 (zinc finger protein 562)
Species: Homo sapiens
Database: ChEA3 tissue library, skin
Content: genes co-expressed with the factor in samples of this tissue

Co-expressed genes (300):
CCDC125, KCNB1, ACOT11, AL023806.1, WTIP, APOL4, GADL1, C12orf76, ZNF445, ERVW-1, HELB, ZNF670-ZNF695, UNC80, KLRD1, KIAA1328, TIGD1, MYORG, PARP15, RP11-124L9.2, CYP3A5, SMAD2, CFLAR, ZNF506, HLA-L, AC008072.1,
B4GALNT2, OPHN1, CYB5R4, FGF13, ZNF587, CDKL5, PEX26, CLN5, TTC7B, C4BPB, ATXN3, PCDHA4, L2HGDH, ZNF519, TEX9, OLA1P3, STK33, KYNU, POLR2J3, SHISA9, ZNF814, SLC35E3, TTC34, ZNF471, MTRFR,
RDH16, FAM241A, DPY19L2P2, MPV17L, NIBAN3, GPATCH2L, MBD5, HLA-DQA1, SCAND2P, REL, NAIP, CTD-2554C21.2, NOPCHAP1, MCF2L2, ZNF26, ZNF8, INO80C, ALG11, GOLGA2P5, ZC3H11D, RILPL2, TOGARAM2, GALR1, SMG1, HNRNPA1P54,
MAPKAPK5, FAM228B, SLC2A5, RP11-252A24.2, CCDC30, CHST12, MEGF11, AGO3, NKTR, MDM4, TCAF2, ASB3, IGFL4, NFX1, CHD2, WASH5P, PHYKPL, AVL9, ZBTB37, RPS6KA5, LRCH3, BAZ2B, ZNF280D, MTO1, ORC4,
HERC2P9, GOSR1, ACSF3, ALPK1, ABCC9, AKR1B15, NRDE2, ADAMTSL3, PGM5P2, HERC2P8, HERC2P5, RPAP2, CECR7, C2CD3, WDPCP, CMSS1, C15orf40, ZNF621, SSTR2, EML6, EPC1, RP11-153M7.3, ELMO1, YAF2, NPIPB4,
PPIP5K2, CLK3, CCDC90B, DMAC2L, RP11-848G14.5, METTL21A, ZNF788P, ACSM2A, ARHGEF9, HINFP, DNM1P51, KMT2C, SMG1P1, SFT2D2, ATP10B, FTO, SERPINA10, ZNF207, RASEF, COA1, RP11-10O17.1, SPDYE16, ZNF891, CAPS2, ZNF264,
PEAK1, NOTCH2NLA, KMT2A, ZNF844, KATNAL2, CNKSR3, STARD9, EFHC1, EYS, DNHD1, SCART1, LRRC37A2, BIRC6, RP11-9J18.1, ARL17A, DMTF1, CTD-2311M21.2, MORC4, NFAT5, SLC27A5, SZT2, RBM28, CCDC144BP, HAPSTR1, THADA,
HEMK1, FAM47E, STAG3L3, AP4S1, POLR1HASP, MED9, TMEM192, TPH2, CYSLTR1, STAG3L5P, RP11-484L7.2, FRYL, ZNF37A, KIAA2012, POLR2J2, INTU, VPS13B, SMG1P3, INTS6, ATP9B, ZNF493, RNF125, AL136097.1, C4orf36, SLC2A3P4,
PARP8, RP11-307A17.2, CHFR, RP11-308D16.2, KLHL6, UGGT2, SLC14A2, ZNF37BP, RP11-453N18.1, AKAP13, SPN, AOPEP, TCTN1, CFAP69, ZNF431, ASH1L, SLC60A2, ANKRD20A19P, ARHGAP28, USP8, ENOSF1, PLEKHM1P1, ODF2L, OPRD1, PCSK7,
KANSL1, MGAT4C, CTCFL, DDHD1, AP000769.1, WDFY2, POU5F2, CRYBB2P1, ARID1B, RP11-536C10.3, FBXL20, RBM33, CCDC122, SPATA6L, TPTEP1, C12orf60, FRK, PIK3C3, FNBP4, SCAF11, NEGR1, WHAMMP3, RGPD5, MED28, RP11-188C12.2,
RP11-98J23.1, MON2, ABCA9, C5AR2, AP3B2, VMP1, RP11-455G16.1, DYNAP, ZNF736, BOD1L1, LRRC57, RPL32P3, CDH8, SMG1P7, FNTA, SUCLG2P4, RBM39, SHROOM4, ANKLE1, AC024560.3, GATAD1, KPNA5, TUT4, ZBTB8B, CASP8,
MIPOL1, BRWD1, MGA, STAG3L2, ORC6, TANC2, RSRC2, XKR9, TESPA1, ZNF623, TRIM52, CEP43, SLC22A25, METTL2B, SSH2, ADAM32, LHFPL5, MYLK3, SAG, OPA3, BCAS3, RP11-286N22.8, BMS1P1, PFN1P2, TYRO3P
